microRNA: gga-miR-34a-3p
Species: Gallus gallus
Database: miRDB v6.0
Method: targets predicted by MirTarget, scored from 50 to 100; a score above 80 is most likely real

Predicted targets, score 80 to 90 (29):
- METTL9 (methyltransferase like 9)
- ULK2 (unc-51 like autophagy activating kinase 2)
- PRR14L (proline rich 14-like)
- ZNRF2 (zinc and ring finger 2)
- NEU4 (sialidase 4)
- ANKRD26 (ankyrin repeat domain 26)
- PLD1 (phospholipase D1)
- TMED7 (transmembrane p24 trafficking protein 7)
- CTSC (cathepsin C)
- LOC101750509 (uncharacterized LOC101750509)
- MXI1 (MAX interactor 1, dimerization protein)
- CNOT9 (CCR4-NOT transcription complex subunit 9)
- GALNT11 (polypeptide N-acetylgalactosaminyltransferase 11)
- ECI2 (enoyl-CoA delta isomerase 2)
- ENPP6 (ectonucleotide pyrophosphatase/phosphodiesterase 6)
- KIF1BP (KIF1 binding protein)
- IGSF5 (immunoglobulin superfamily member 5)
- PTBP3 (polypyrimidine tract binding protein 3)
- RAF1 (Raf-1 proto-oncogene, serine/threonine kinase)
- PCDH17 (protocadherin 17)
- THNSL2 (threonine synthase like 2)
- COPS7B (COP9 signalosome subunit 7B)
- SESN3 (sestrin 3)
- KNDC1 (kinase non-catalytic C-lobe domain containing 1)
- PDCD6IP (programmed cell death 6 interacting protein)
- PPP1R2 (protein phosphatase 1 regulatory inhibitor subunit 2)
- USP40 (ubiquitin specific peptidase 40)
- UQCC1 (ubiquinol-cytochrome c reductase complex assembly factor 1)
- MOB3B (MOB kinase activator 3B)

Predicted targets, score 90 to 100 (11):
- COG3 (component of oligomeric golgi complex 3)
- HDAC2 (histone deacetylase 2)
- SP4 (Sp4 transcription factor)
- TST (thiosulfate sulfurtransferase)
- USB1 (U6 snRNA biogenesis 1)
- PNLIPRP1 (pancreatic lipase related protein 1)
- ANKRD27 (ankyrin repeat domain 27)
- MAP3K4 (mitogen-activated protein kinase kinase kinase 4)
- XKR6 (XK related 6)
- LECT1 (leukocyte cell derived chemotaxin 1)
- CNGA1 (cyclic nucleotide gated channel subunit alpha 1)

Transcript models since retired from RefSeq, score 80 or more (39):
XM_004937002, XM_004937533, XM_004939343, XM_004949588, XM_015276826, XM_015278277, XM_015278278, XM_015278478, XM_015280718, XM_015281029, XM_015281040, XM_015281043, XM_015281048, XM_015281234, XM_015281532, XM_015284320, XM_015284322, XM_015284323, XM_015284324, XM_015284325, XM_015284326, XM_015284947, XM_015285934, XM_015285935, XM_015286879,
XM_015288651, XM_015288675, XM_015289068, XM_015289072, XM_015291390, XM_015291712, XM_015292433, XM_015292438, XM_015293014, XM_015295682, XM_015300488, XM_415651, XM_416008, XM_417096
